Organism: Mus musculus
Source: MSigDB 2026.2.Mm, GO molecular function

Members (1108):
4931406C07Rik Aars1 Aars2 Abcc8 Abce1 Abl1 Abl2 Abo Ace Acer3 Acmsd Aco2 Acp5 Ada Adam33 Adam8 Adamts1 Adamts15 Adamts2 Adamts20 Adamts4 Adamts5 Adamts8 Adamts9 Adat2
Adat3 Adcy10 Adcy2 Adh1 Adh4 Adh5 Adh6a Adh6b Adh7 Adi1 Adnp Ado Adprm Aebp1 Afg3l1 Afg3l2 Agbl1 Agbl2 Agbl3 Agbl4 Agbl5 Agmo Agtpbp1 Ahcy Aicda
Aire Akap8 Akp3 Alad Alb Alkbh1 Alkbh2 Alkbh3 Alkbh8 Alox12 Alox12b Alox12e Alox15 Alox5 Alox8 Aloxe3 Alpi Anapc11 Ang Ang2 Ang4 Ang5 Ang6 Ankib1 Ankle1
Anpep Aoc1 Aoc1l1 Aoc1l2 Aoc1l3 Aoc2 Aoc3 Aopep Aox1 Aox2 Aox3 Aox4 Apex2 Apip Aplp1 Aplp2 Apoa4 Apobec1 Apobec3 App Ar Arg1 Arg2 Arih1 Arih2
Ark2c Asah2 Astl Atox1 Atp2c1 Atp7a Atp7b Atxn7l3 B4galt1 B4galt7 Bbox1 Bhmt Bhmt2 Birc2 Birc5 Blm Blvra Bmi1 Bmp1 Brap Brca1 Cad Calb1 Calr Car1
Car10 Car11 Car12 Car13 Car14 Car15 Car2 Car3 Car4 Car5a Car5b Car6 Car7 Car8 Car9 Ccs Cd4 Cda Cdadc1 Cdip1 Cdipt Cdo1 Ch25h Chordc1 Churc1
Ciapin1 Cisd1 Ciz1 Clip1 Cnbp Coa6 Commd1 Coq4 Cox11 Cox17 Cp Cpa1 Cpa2 Cpa3 Cpa4 Cpa5 Cpa6 Cpb1 Cpb2 Cpd Cpe Cpm Cpn1 Cpsf4 Cpxm1
Cpxm2 Cpz Crebbp Crip1 Crnn Cryz Cul9 Cuta Cutc Cxxc1 Cxxc4 Cxxc5 Cygb Cyld Cyp11a1 Cyp11b1 Cyp11b2 Cyp17a1 Cyp19a1 Cyp1a1 Cyp1a2 Cyp1b1 Cyp20a1 Cyp21a1 Cyp24a1
Cyp26a1 Cyp26b1 Cyp26c1 Cyp27a1 Cyp27b1 Cyp2a12 Cyp2a22 Cyp2a4 Cyp2a5 Cyp2ab1 Cyp2b10 Cyp2b13 Cyp2b19 Cyp2b23 Cyp2b9 Cyp2c23 Cyp2c29 Cyp2c37 Cyp2c38 Cyp2c39 Cyp2c40 Cyp2c50 Cyp2c54 Cyp2c55 Cyp2c65
Cyp2c66 Cyp2c67 Cyp2c68 Cyp2c69 Cyp2c70 Cyp2d10 Cyp2d11 Cyp2d12 Cyp2d22 Cyp2d26 Cyp2d34 Cyp2d40 Cyp2d9 Cyp2e1 Cyp2f2 Cyp2g1 Cyp2j11 Cyp2j12 Cyp2j13 Cyp2j5 Cyp2j6 Cyp2j7 Cyp2j8 Cyp2j9 Cyp2r1
Cyp2s1 Cyp2t4 Cyp2u1 Cyp2w1 Cyp39a1 Cyp3a11 Cyp3a13 Cyp3a16 Cyp3a25 Cyp3a41a Cyp3a44 Cyp3a57 Cyp3a59 Cyp46a1 Cyp4a10 Cyp4a12a Cyp4a12b Cyp4a14 Cyp4a29 Cyp4a30b Cyp4a31 Cyp4a32 Cyp4b1 Cyp4f13 Cyp4f14
Cyp4f15 Cyp4f16 Cyp4f17 Cyp4f18 Cyp4f37 Cyp4f39 Cyp4f40 Cyp4v3 Cyp4x1 Cyp51 Cyp7a1 Cyp7b1 Cyp8b1 Czib D2hgdh Dbf4 Dbh Dcp2 Dctd Ddah1 Dhh Dhx58 Dmd Dnajc21 Dnajc24
Dnlz Dnmt1 Dnpep Dohh Dpep1 Dph3 Dpp3 Dpyd Dpys Drp2 Dtna Dtnb Dtx1 Dtx2 Dtx4 Dusp12 Dyrk2 Dytn Ears2 Ece1 Egln1 Egln2 Egln3 Egr1 Ehmt1
Ehmt2 Enpep Enpp1 Enpp2 Enpp3 Enpp5 Enpp7 Ep300 Epas1 Eprs1 Erap1 Eri2 Esco1 Esr1 Esr2 Esrra Esrrb Esrrg Ethe1 Exd2 Extl2 F5 F8 Fam20c Faxdc2
Fbxl19 Fbxl5 Fbxo11 Fbxo30 Fbxo40 Fbxo43 Fech Fen1 Fhit Flg2 Fn1 Fnta Fntb Ftdc1 Ftdc2 Fth1 Fthl17a Fthl17b Fthl17c Fthl17e Fthl17f Ftl1 Ftmt Fto Fxn
Galnt1 Galnt2 Galnt3 Galnt4 Galt Gata1 Gata2 Gata3 Gata4 Gata5 Gata6 Gatad1 Gatad2b Gch1 Gcm1 Gda Gli2 Glo1 Glra1 Glul Gm45837 Gpc1 Gpx3 Grin2a Grin2b
Gstm1 Gtf2b Gtf2h2 Gyg1 Haao Hamp Hba-a1 Hba-x Hdac10 Hdac4 Hdac6 Heph Hephl1 Herc2 Hhip Hif1an Hivep1 Hltf Hmgcl Hnf4a Hnf4g Hpd Hrg Hrnr Ide
Idi1 Ifih1 Ighmbp2 Ikzf4 Ikzf5 Il1a Impa1 Ins2 Isca2 Iscu Itgb1bp2 Itpr3 Jmjd6 Kat6a Kat7 Kcmf1 Kdm1b Kdm2a Kdm2b Kdm3a Kdm4a Kdm4c Kdm5a Kdm5b Kdm5c
Kdm7a Kmt2a Kmt2b L3mbtl1 L3mbtl2 L3mbtl3 L3mbtl4 Lactb2 Lancl1 Lap3 Large1 Lcn2 Lhx1 Lhx3 Lhx4 Lhx5 Lig3 Lims1 Lin28a Lin28b Litaf Litafd Lmcd1 Lnpep Lox
Loxl1 Loxl2 Loxl3 Loxl4 Lta4h Ltf Ltn1 Lvrn Map3k1 Marchf1 Marchf10 Marchf11 Marchf2 Marchf3 Marchf4 Marchf5 Marchf6 Marchf7 Marchf8 Marchf9 Matr3 Mbd1 Mbtd1 Mdm2 Me1
Mefv Meltf Mep1a Mep1b Mgat1 Mgat2 Mgat5 Mgat5b Mib1 Mib2 Mid1 Mid2 Miox Mme Mmel1 Mmp10 Mmp11 Mmp12 Mmp13 Mmp14 Mmp15 Mmp16 Mmp17 Mmp19 Mmp1b
Mmp2 Mmp20 Mmp21 Mmp23 Mmp24 Mmp25 Mmp27 Mmp28 Mmp3 Mmp7 Mmp8 Mmp9 Mocos Morc1 Morc2a Morc2b Morc3 Morc4 Moxd1 Moxd2 Mpi Mppe1 Mpped2 Mre11a Msmo1
Msrb1 Msrb2 Msrb3 mt-Co2 Mt1 Mt2 Mt3 Mtarc1 Mtarc2 Mtpap Mtr Muc2 Mybbp1a Mycbp2 Myo9b Myt1 Myt1l Naaladl1 Nanos1 Nanos2 Nanos3 Napepld Nbr1 Ndrg1 Neil1
Neil2 Neil3 Nek4 Nfu1 Nfx1 Nfxl1 Nos1 Npepl1 Npepps Nqo2 Nr1d1 Nr1d2 Nr1h2 Nr1h3 Nr1h4 Nr1h5 Nr1i2 Nr1i3 Nr2c1 Nr2c2 Nr2e1 Nr2e3 Nr2f1 Nr2f2 Nr2f6
Nr3c1 Nr3c2 Nr4a1 Nr4a2 Nr4a3 Nr5a1 Nr5a2 Nr6a1 Nrg1 Nsd1 Nsmce2 Nt5e Nudt12 Nudt16 Nudt3 Nudt7 Nudt8 Nup153 Ogfod1 Ogfod2 Ogfod3 Or4e2 Or5ar1 Otud7a Otud7b
P2rx2 P2rx4 P2rx7 P3h1 P3h2 P3h3 P4ha1 P4ha2 P4ha3 P4htm Pah Pam Papola Park7 Parp1 Pck1 Pck2 Pdxk Pdzrn3 Peg10 Pepd Pex10 Pex12 Pex2 Pggt1b
Pglyrp1 Pglyrp2 Pglyrp3 Pglyrp4 Pgr Phc1 Phc2 Phc3 Phf14 Phf2 Phf5a Phf8 Phyh Pias1 Pias2 Pias3 Pias4 Pikfyve Pim1 Pitrm1 Pla2g15 Plod1 Plod2 Plod3 Plscr1
Plscr1l1 Plscr2 Plscr3 Pml Pnma3 Pola1 Pole Polr1a Polr1b Polr1h Polr2a Polr2i Polr2k Polr2l Polr3a Polr3b Polr3k Pomgnt1 Ppara Ppard Pparg Ppef1 Ppef2 Ppm1a Ppm1b
Ppm1k Ppm1m Ppm1n Ppp1ca Prdm9 Prickle1 Prickle2 Prickle3 Prickle4 Prim1 Primpol Prkaca Prkca Prkcb Prkcg Prkn Prm2 Prnd Prnp Ptch1 Pter Ptgis Ptgr3 Ptms Ptpn1
Ptprz1 Qpct Qpctl Qtrt2 Rabgef1 Rabggta Rabggtb Rabif Rag1 Rag2 Rara Rarb Rarg Rasgrp1 Rbbp6 Rbm20 Rbm4 Rbm4b Rbx1 Rc3h1 Rchy1 Recql4 Rgn Rictor Rida
Rigi Riox1 Rnf125 Rnf139 Rnf14 Rnf144a Rnf144b Rnf145 Rnf146 Rnf151 Rnf167 Rnf19a Rnf19b Rnf2 Rnf207 Rnf216 Rnf217 Rnf24 Rnf31 Rnf4 Rnf41 Rnf7 Rnf7l Rnf8 Rnpep
Rnpepl1 Rora Rorb Rorc Rph3a Rplp2 Rps29 Rptn Rrm2 Rtl3 Rtl4 Rtn4ip1 Rxra Rxrb Rxrg S100a13 S100a3 S100a4 S100a5 S100a6 S100a7a S100b S100g Samhd1 Sap30l
Sc5d Scaper Scd1 Scd2 Scd3 Scd4 Sco2 Sec23a Sec23b Sec24a Sec24b Sec24c Sec24d Semg1 Setdb1 Setdb2 Setmar Sf1 Sf3a2 Sf3a3 Shank3 Shh Siah1a Siah1b Siah2
Sirt2 Sirt3 Sirt4 Sirt5 Sirt6 Siva1 Ski Slc11a2 Slc30a7 Slc31a1 Slc39a4 Slc4a8 Slfn8 Slfn9 Slu7 Smad3 Smpd1 Smpdl3a Smpdl3b Snca Sncb Sncg Snrpc Sntn Sobp
Sod1 Sod2 Sod3 Sord Spg7 Sqstm1 Srek1ip1 Srsf7 St18 Sumf1 Suox Supt4a Supt4b Suv39h1 Suv39h2 Sytl3 Sytl4 Tab2 Tab3 Tada2a Tada2b Tars1 Tbxas1 Tcea1 Tcea2
Tcea3 Tchh Tchhl1 Tdp2 Tes Tesl1 Tet1 Tet2 Tet3 Th Thap1 Thap11 Thra Thrb Timm8a1 Timp1 Timp2 Timp3 Timp4 Tk1 Tll1 Tll2 Tmem163 Tnfaip3 Tnfsf10
Tnks Tnp2 Top3a Tph1 Tph2 Traf1 Traf2 Traf3 Traf4 Traf5 Traf6 Traf7 Trafd1 Trf Trhde Trim10 Trim11 Trim12a Trim12c Trim13 Trim14 Trim15 Trim16 Trim17 Trim2
Trim21 Trim23 Trim24 Trim26 Trim27 Trim28 Trim29 Trim3 Trim30a Trim30b Trim30c Trim30d Trim31 Trim32 Trim33 Trim34a Trim34b Trim35 Trim36 Trim37 Trim38 Trim39 Trim40 Trim41 Trim42
Trim43a Trim43b Trim43c Trim44 Trim45 Trim46 Trim47 Trim5 Trim50 Trim54 Trim55 Trim56 Trim58 Trim59 Trim6 Trim60 Trim62 Trim63 Trim66 Trim67 Trim68 Trim7 Trim71 Trim72 Trim75
Trim80 Trim9 Trip12 Trip4 Trp53 Trps1 Tssk3 Ttf2 Tut1 Tut4 Tut7 Txnrd1 Tyr Tyw5 Uba5 Ubr1 Ubr2 Ubr3 Ubr4 Ubr5 Ubr7 Uhrf1 Upb1 Upf1 Urod
Usp13 Usp16 Usp20 Usp22 Usp3 Usp33 Usp39 Usp44 Usp45 Usp49 Usp5 Usp51 Utrn Vat1 Vat1l Vdr Wbp4 Wrn Wt1 Xdh Xpnpep1 Xpnpep3 Xxylt1 Xylt2 Zbbx
Zbtb32 Zbtb48 Zc3h12a Zc3hc1 Zcchc10 Zcchc12 Zcchc13 Zcchc14 Zcchc17 Zcchc2 Zcchc24 Zcchc3 Zcchc4 Zcchc7 Zcchc8 Zcchc9 Zcrb1 Zcwpw1 Zcwpw2 Zdhhc15 Zdhhc20 Zfand1 Zfand2a Zfand2b Zfand3
Zfand4 Zfand5 Zfand6 Zfhx2 Zfhx3 Zfhx4 Zfp276 Zfp318 Zfp326 Zfp330 Zfp346 Zfp37 Zfp385a Zfp385b Zfp385c Zfp407 Zfp512 Zfp512b Zfp593 Zfp622 Zfp638 Zfp711 Zfp830 Zfr Zfr2
Zftraf1 Zglp1 Zgrf1 Zmat1 Zmat2 Zmat3 Zmat4 Zmat5 Zmiz1 Zmiz2 Zmpste24 Zmym1 Zmym2 Zmym3 Zmym4 Zmym5 Zmym6 Zmynd11 Zmynd8 Znfx1 Zng1 Zpr1 Zranb3 Zswim1 Zswim2
Zswim3 Zswim4 Zswim5 Zswim6 Zswim7 Zswim8 Zzef1 Zzz3

Gene list: GOMF_TRANSITION_METAL_ION_BINDING
transition metal ion binding
Exact source: GO:0046914
